microRNA set: positive regulation of miRNA-mediated gene silencing (GO:2000637)
Species: Mus musculus
Database: miEAA, GO Annotations indirect mature

microRNAs (59):
- mmu-let-7b-5p
- mmu-miR-541-5p
- mmu-miR-1192
- mmu-miR-129-5p
- mmu-miR-329-3p
- mmu-let-7a-5p
- mmu-miR-3471
- mmu-miR-93-5p
- mmu-miR-546
- mmu-miR-10b-5p
- mmu-miR-466h-5p
- mmu-miR-20a-5p
- mmu-miR-125a-5p
- mmu-miR-339-5p
- mmu-miR-223-3p
- mmu-miR-759
- mmu-let-7e-5p
- mmu-miR-124-3p
- mmu-miR-139-5p
- mmu-miR-3089-5p
- mmu-miR-466q
- mmu-miR-466j
- mmu-miR-34b-5p
- mmu-miR-340-5p
- mmu-miR-1195
- mmu-miR-670-5p
- mmu-miR-1927
- mmu-miR-351-5p
- mmu-miR-10a-5p
- mmu-miR-1199-5p
- mmu-miR-297a-5p
- mmu-miR-495-3p
- mmu-miR-5135
- mmu-miR-3082-5p
- mmu-miR-128-3p
- mmu-miR-3103-3p
- mmu-miR-106b-5p
- mmu-miR-376b-3p
- mmu-miR-181a-5p
- mmu-miR-709
- mmu-miR-706
- mmu-miR-146b-5p
- mmu-miR-466m-5p
- mmu-miR-876-5p
- mmu-miR-804
- mmu-miR-1938
- mmu-miR-188-3p
- mmu-miR-106a-5p
- mmu-miR-125b-5p
- mmu-miR-696
- mmu-miR-669m-5p
- mmu-miR-134-5p
- mmu-miR-17-5p
- mmu-miR-29a-3p
- mmu-miR-362-3p
- mmu-miR-9-5p
- mmu-miR-665-3p
- mmu-miR-3057-3p
- mmu-miR-298-5p
